Organism: Homo sapiens
Source: Harmonizome dataset GO Molecular Function Annotations 2025
Set type: molecular function
Association: gene-molecular function associations from curated gene annotations
Measurement: association by literature curation

Genes (22):
- CALM3 (calmodulin 3)
- PPP2R5E (protein phosphatase 2 regulatory subunit B'epsilon)
- CALM2 (calmodulin 2)
- HSP90AB1 (heat shock protein 90 alpha family class B member 1)
- FRS2 (fibroblast growth factor receptor substrate 2)
- AMBRA1 (autophagy and beclin 1 regulator 1)
- PPP4R3B (protein phosphatase 4 regulatory subunit 3B)
- BMP2 (bone morphogenetic protein 2)
- PPP2R5A (protein phosphatase 2 regulatory subunit B'alpha)
- ITGA1 (integrin subunit alpha 1)
- PPP2R5D (protein phosphatase 2 regulatory subunit B'delta)
- PPP2R5C (protein phosphatase 2 regulatory subunit B'gamma)
- TIPRL (TOR signaling pathway regulator)
- CALM1 (calmodulin 1)
- PPP1R15A (protein phosphatase 1 regulatory subunit 15A)
- PPP4R3C (protein phosphatase 4 regulatory subunit 3C)
- PPP2R5B (protein phosphatase 2 regulatory subunit B'beta)
- GNA12 (G protein subunit alpha 12)
- GTF2F1 (general transcription factor IIF subunit 1)
- PHACTR4 (phosphatase and actin regulator 4)
- B3GAT3 (beta-1,3-glucuronyltransferase 3)
- PPP4R3A (protein phosphatase 4 regulatory subunit 3A)

Gene set: phosphatase activator activity
Increases the activity of a phosphatase, an enzyme which catalyzes of the removal of a phosphate group from a substrate molecule. (Gene Ontology, GO_0019211)
Link: http://amigo.geneontology.org/amigo/term/GO:0019211
